Organism: Gallus gallus
Source: Gene Ontology annotations
Aspect: cellular component
Further genes annotated only to more specific terms: 441
Evidence codes: IBA biological aspect of ancestor; IEA electronic annotation

Genes annotated directly (1):
- NAGLU (N-acetylglucosaminidase, alpha): is active in, IBA; IEA

Genes annotated directly: located in, IEA (9):
- A0A8V0Z562
- CD74 (CD74 molecule)
- MFSD8 (major facilitator superfamily domain containing 8)
- MST1R (macrophage stimulating 1 receptor)
- RAB7L1 (RAB7, member RAS oncogene family-like 1)
- RB1CC1 (RB1 inducible coiled-coil 1)
- SLC11A2 (solute carrier family 11 member 2)
- TBC1D14 (TBC1 domain family member 14)
- VPS41 (VPS41 subunit of HOPS complex)

Genes annotated directly: is active in, IBA (11):
CTSK, GGH, LOC100857883, CTSH, CTSS, CTSO, LOC420160, CTSL2, LOC426093, TINAGL1, TINAG

GO term: vacuole
A closed structure, found only in eukaryotic cells, that is completely surrounded by unit membrane and contains liquid material. Cells contain one or several vacuoles, that may have different functions from each other. Vacuoles have a diverse array of functions. They can act as a storage organelle for nutrients or waste products, as a degradative compartment, as a cost-effective way of increasing cell size, and as a homeostatic regulator controlling both turgor pressure and pH of the cytosol.
Identifier: GO:0005773
Parent terms: is a intracellular membrane-bounded organelle; part of cytoplasm
Child terms with annotated genes: storage vacuole (2); lytic vacuole (383); vacuolar membrane (254); vacuolar lumen (16); autophagosome (74); acrosomal matrix (1)
